GO term: tRNA (L-threonylcarbamoyladenosine(37)-C2) methyltransferase activity
Species: Danio rerio
Database: Gene Ontology annotations
Description: Catalysis of the reaction: S-adenosyl-L-methionine + tRNA containing N6-threonylcarbamoyladenosine at position 37 = S-adenosyl-L-homocysteine + tRNA containing N6-methylthreonylcarbamoyladenosine at position 37.
Identifier: GO:0089715
Synonyms: tRNA (L-threonylcarbamoyladenosine(37)-C(2)) methyltransferase activity; tRNA (L-threonylcarbamoyladenosine37-C2-) methyltransferase activity; tRNA m6t6A37 methyltransferase activity
Parent terms: is a tRNA (adenine) methyltransferase activity
Aspect: molecular function
Evidence codes: IBA biological aspect of ancestor

Genes annotated directly (1):
- trmo (tRNA methyltransferase O): enables, IBA
